Organism: Saccharomyces cerevisiae
Source: TFLink, small- and large-scale evidence

Targets (51):
- WSC4 (Wsc4p)
- TFC3 (transcription factor TFIIIC subunit TFC3)
- ERG26 (sterol-4-alpha-carboxylate 3-dehydrogenase (decarboxylating))
- MAE1 (malate dehydrogenase (oxaloacetate-decarboxylating))
- OSH7 (oxysterol-binding protein related protein OSH7)
- VPS45 (Vps45p)
- YHM2 (Yhm2p)
- HAA1 (Haa1p)
- YAP6 (Yap6p)
- TOG1 (Tog1p)
- GIS4 (Gis4p)
- NUM1 (Num1p)
- KCC4 (serine/threonine protein kinase)
- KGD2 (dihydrolipoyl transsuccinylase)
- NTA1 (amidase)
- RTN1 (Rtn1p)
- RPL12A (60S ribosomal protein uL11 RPL12A)
- RTS3 (Rts3p)
- GPP1 (glycerol-1-phosphatase GPP1)
- RRP6 (exosome nuclease subunit RRP6)
- MET14 (adenylyl-sulfate kinase)
- CIT1 (citrate (Si)-synthase CIT1)
- SSF2 (rRNA-binding ribosome biosynthesis protein)
- PTR2 (Ptr2p)
- AVT1 (Avt1p)
- IRC22 (Irc22p)
- IZH3 (Izh3p)
- TFA1 (transcription factor TFIIE subunit TFA1)
- CDC6 (AAA family ATPase CDC6)
- MIG1 (transcription factor MIG1)
- HYP2 (translation elongation factor eIF-5A)
- ADR1 (DNA-binding transcription factor ADR1)
- AVT3 (Avt3p)
- RSM7 (mitochondrial 37S ribosomal protein uS7m RSM7)
- CIT3 (citrate (Si)-synthase CIT3)
- PFK1 (6-phosphofructokinase subunit alpha)
- ELO1 (fatty acid elongase ELO1)
- CUS1 (U2 snRNP complex subunit CUS1)
- AGP1 (amino acid transporter AGP1)
- RPL15B (60S ribosomal protein eL15 RPL15B)
- LYS4 (homoaconitate hydratase LYS4)
- OCA5 (Oca5p)
- NUP60 (FG-nucleoporin NUP60)
- TAL1 (sedoheptulose-7-phosphate:D-glyceraldehyde-3-phosphate transaldolase TAL1)
- ANP1 (Anp1p)
- ECM15 (Ecm15p)
- RPA12 (DNA-directed RNA polymerase I core subunit RPA12)
- LOC1 (Loc1p)
- GID7 (glucose-induced degradation complex subunit GID7)
- PUG1 (Pug1p)
- SDH1 (succinate dehydrogenase flavoprotein subunit SDH1)

Transcription factor: CSE4 (centromeric DNA-binding histone H3-like protein CSE4)
